Organism: Mus musculus
Source: miEAA, miRBase Seed family mature

microRNAs (1):
mmu-miR-6970-3p

microRNA set: CACGCCA
